TFIIIC-class transcription factor complex binding (GO:0001156)
Mus musculus, miEAA, GO Annotations indirect mature

microRNAs (10):
mmu-miR-188-5p, mmu-miR-30e-5p, mmu-miR-692, mmu-miR-9-5p, mmu-miR-99b-5p, mmu-miR-15a-5p, mmu-miR-666-3p, mmu-miR-223-3p, mmu-miR-219a-5p, mmu-miR-370-3p
